microRNA set: BRAT1
Species: Homo sapiens
Database: miEAA, NPInter mature

microRNAs (4):
hsa-miR-130b-3p, hsa-miR-15b-5p, hsa-miR-16-1-3p, hsa-miR-27b-3p
